Organism: Homo sapiens
Source: miEAA, Cellular miRNAome Highly expressed mature

microRNAs (8):
hsa-miR-26a-5p, hsa-miR-191-5p, hsa-miR-146a-5p, hsa-miR-486-5p, hsa-miR-99b-5p, hsa-let-7f-5p, hsa-miR-126-5p, hsa-miR-146b-5p

microRNA set: Highly expressed in Megakaryocyte derived
